Organism: Homo sapiens
Source: Enrichr library Rare Diseases AutoRIF Gene Lists
Set type: genes associated with a disease
Resource: https://amp.pharm.mssm.edu/geneshot/

Genes (122):
ABO, ADAMTS13, ADM, AGA, ANG, APP, ARC, BAD, BCR, BID, C2, C3, C6, CAD, CASP1, CASP3, CCL2, CCL3, CCL4, CCL5, CCR5, CD14, CD163, CD209, CD27,
CD38, CD4, CD40, CD63, CD86, CHAD, CHIA, CIC, CLEC5A, CRP, CXCL10, CXCR3, DDT, DROSHA, EHF, FAS, FOXP3, FST, FURIN, GAL, GALE, GAN, GP2, GPI, HLA-A,
HLA-B, HLA-DRB1, HP, ICAM1, ICAM3, IDS, IFIH1, IFNAR1, IFNG, IL10, IL17C, IL18, IL1B, IL1RN, IL4, IL6, IRF3, IRF7, ISG15, ITCH, KDR, KEAP1, KIT, KY, LAMP1,
LUM, MAK, MAL, MALL, MARCO, MAVS, MICB, MIF, MIP, MSC, MSN, MYD88, NEDD4, NLRP3, NPC1, NPS, OAS1, PLCE1, POLE, POR, PREP, PRNT, RAN, REN, RHO,
RIGI, SARS1, SELL, SKI, SMS, SP4, SPR, SRC, SRI, STAR, STAT1, STAT2, SYK, TBK1, TF, TLE5, TLR3, TLR4, TLR7, TNF, TSG101, VEGFA

Gene list: Viral hemorrhagic fever
